GO term: stress-activated MAPK cascade
Species: Xenopus tropicalis
Database: Gene Ontology annotations
Description: A MAPK cascade that starts with the activation of a stress-activated MAP kinase cascade.
Identifier: GO:0051403
Synonyms: stress-activated MAPK signaling pathway; stress-activated MAPK signalling pathway; stress-activated MAPKKK cascade; stress-activated MAPKKK signaling pathway; stress-activated MAPKKK signalling pathway
Parent terms: is a MAPK cascade; is a stress-activated protein kinase signaling cascade
Aspect: biological process
Evidence codes: IBA biological aspect of ancestor; IEA electronic annotation

Genes annotated directly (2):
- map3k13 (mitogen-activated protein kinase kinase kinase 13): involved in, IBA
- map3k20 (mitogen-activated protein kinase kinase kinase 20): acts upstream of or within, IEA
